Organism: Mus musculus
Source: Gene Ontology annotations
Aspect: biological process
Evidence codes: IBA biological aspect of ancestor; IEA electronic annotation; ISO sequence orthology

Genes annotated directly (1):
- Dera (deoxyribose-phosphate aldolase): involved in, IBA; IEA; ISO

Further genes annotated to more specific terms (9):
Cda, Urad, Urah, Uox, Xdh, Gda, Pnp, Ada, Dpyd

GO term: 2'-deoxyribonucleoside catabolic process
The chemical reactions and pathways resulting in the breakdown of any one of a family of organic molecules consisting of a purine or pyrimidine base covalently bonded to a sugar deoxyribose (a deoxyribonucleoside).
Identifier: GO:0046121
Synonyms: deoxyribonucleoside breakdown; deoxyribonucleoside catabolic process; deoxyribonucleoside catabolism; deoxyribonucleoside degradation
Parent terms: is a 2'-deoxyribonucleoside metabolic process; is a nucleoside catabolic process
Child terms with annotated genes: deoxyinosine catabolic process (5); deoxyadenosine catabolic process (6); deoxyguanosine catabolic process (6); pyrimidine deoxyribonucleoside catabolic process (2)
